ETS1 (ETS proto-oncogene 1, transcription factor)
Homo sapiens, ChEA3 tissue library, osteoblast

Content: genes co-expressed with the factor in samples of this tissue

Co-expressed genes (300):
RBM3, CDYL2, TUBB6, GJC1, LRCH1, GNL2, ERFE, MAPKAP1, MSN, BMS1, PI4K2B, CALM1, RCAN3, DLAT, AP1S2, LRRC40, AMD1, CD93, RFLNB, TAF5L, PIGW, HEY1, SLC30A3, PWP1, RP2,
HAUS2, CORO1C, CCNJL, EDA, JADE3, NFATC2, ANXA6, DDX21, SDE2, TBC1D1, ARPC2, DIAPH3, CPNE2, HSPE1-MOB4, RP11-49K24.6, BRIP1, FIGNL1, SLC25A15, RHOC, PKP1, TPM3, EMILIN2, GNB1, CPAP, TLCD3A,
SLC25A24, SPDL1, LYN, TRIM24, STK32B, SRSF1, PHLDA2, FBXO45, DSG2, UBE2J1, TAGLN2, PUM3, VASP, MYB, LZTS1, LRRFIP1, DAPK3, RP11-95M15.2, PACSIN2, SMS, NAV2, LSM11, CEP128, YKT6, SMC3,
CNTN1, ENPEP, CCM2, ZNF367, AGAP2, SLC35B1, CDR1, PFKP, NUP58, KCTD5, RP11-73M18.2, C3orf70, STK26, LRRC59, AFAP1L1, ENOPH1, TAX1BP3, PDHA1, GEN1, DDN, YWHAZ, TPPP, HMGN1P13, GNPNAT1, SH3GL1,
UHRF1, TRA2B, PGM2, BCL7A, LIMS1, ADGRL3, YRDC, GPR156, KIF21B, UCHL5, ARSJ, RP11-381E24.1, EIF4E, PLP2, NOCT, TAF5, TRIP4, PDE3A, CDR2L, OSTF1, NAA15, SLCO1C1, CAP1, POLR1G, IER3IP1,
MTRF1L, CFL1, SH2D5, SFXN1, PRKAR2A, GAREM2, GNAI3, NUP153, FAM222A, KIT, BZW2, GTPBP4, SPRYD7, PDSS1, RADX, POLR3D, BRI3BP, OSBPL6, SEMA6A, RINT1, HSPA8P4, DONSON, SYCP2, FCRLA, CCDC43,
ZNF730, DCLRE1B, CTC-429P9.4, TXNDC2, PPP3R1, UBASH3B, P2RY1, DPF1, PLEKHO1, SEH1L, TUBGCP3, TOMM40, ZNF469, PUS7, RP11-529K1.3, GRP, SLC25A25, ADAMTS4, PKNOX1, E2F3, PAQR4, TEX15, GRB2, YWHAH, RP11-343C2.11,
ABC13-47488600E17.1, DCK, YME1L1, SYNCRIP, KPNB1, GTF2H3, HTR1B, RRP1B, SORD, PREB, CSPG4, DDX18, ATAD3A, RASSF1, ADAM19, PLCB2, PDCD11, CCDC15, PODXL2, WDHD1, ZNF22, SLCO5A1, NCAPG2, CHSY3, CCNE1,
ARMC1, LINC02693, POLR1F, CNOT9, TPM4, BZW1P2, USP1, DGKZ, HIC2, GSTCD, MCAM, RP11-408P14.1, EXOSC10, STIL, SLC35D4, PLK4, BCL11A, BAZ1A, CBL, SMARCA4, CCT6A, POLQ, EI24, DSCAM, ATAD5,
EIF4H, KIAA1549L, DR1, ACTR3, LYVE1, KNOP1, WDR1, PRMT2IP, FZD9, CHEK1, KCNQ5, KHDRBS1, HNRNPAB, NSUN2, DNMT3B, CLN6, USP31, ZNF93, NOS3, ATP2B2, GRPR, TOPBP1, SEZ6L, SNAP91, HNRNPA3P6,
EZH2, SNAI2, POLR3F, ARHGAP24, SEC23B, SLC35A4, HNRNPR, TOMM20, TFB2M, UTP15, LAPTM4B, DNMT1, CORO1A, PPFIA3, RTL3, EIF2S1, RP11-369K16.1, SRP54, C12orf75, ATAD2, PCDH20, CEP170P1, MCM8, RAC1, TSN,
SHCBP1, ETV3, E2F8, ANLN, MSANTD3, CCNE2, RNGTT, HBS1L, RGMB, LIMD2, FMNL3, RNF4, SMARCC1, COL5A3, SASS6, CHUK, NRAS, NUP50, ZNF823, SLBP, SLC25A32, NCALD, CTNND2, AL928654.7, RP11-989E6.13
